# GO0006508 proteolysis

Organism: Rattus norvegicus
Source: miEAA, miRWalk GO mature

microRNAs (16):
rno-let-7e-5p, rno-miR-101a-3p, rno-miR-101b-3p, rno-miR-125a-5p, rno-miR-132-3p, rno-miR-133a-3p, rno-miR-21-5p, rno-miR-290, rno-miR-292-5p, rno-miR-29b-3p, rno-miR-301a-3p, rno-miR-338-3p, rno-miR-34a-5p, rno-miR-382-5p, rno-miR-664-3p, rno-miR-7a-5p
